# CD34+ hematopoietic stem cell, Bone marrow

Organism: Homo sapiens
Source: CellMarker 2.0
Tissue: Bone marrow
Condition: normal

Marker genes (3):
- PRDX1 (peroxiredoxin 1): experiment (PMID 35260165)
- SPINK2 (serine peptidase inhibitor Kazal type 2): experiment (PMID 35260165)
- AVP (arginine vasopressin): experiment (PMID 35260165)

Papers: Hematopoietic differentiation is characterized by a transient peak of entropy at a single-cell level. BMC biology 2022 (PMID 35260165)
